Plasmodium Dihydroorotase (Malaria dho)
Therapeutic Target Database, literature-reported target

Gene: Malaria dho
Synonyms: Dihydroorotase
Class: Carbon-nitrogen hydrolase
EC number: EC 3.5.2.3
Function: A Zn2+ amidohydrolase superfamily that catalyzes reversible cyclization of N-carbamoyl-L-aspartate (L-CA) to form L-dihydroorotate (L-DHO).

Drugs by highest clinical status
Investigative: 5-bromo orotate (inhibitor); N-Carbamoyl-L-Aspartate (inhibitor); 5-iodo orotate (inhibitor); 5-methyl orotate (inhibitor); Dihydroorotate (inhibitor); Orotate (inhibitor); 5-Fluoro orotate (inhibitor); Lysine Nz-Carboxylic Acid (inhibitor)
